GO term: positive regulation of sodium ion transport
Species: Macaca mulatta
Database: Gene Ontology annotations
Description: Any process that increases the frequency, rate or extent of the directed movement of sodium ions (Na+) into, out of or within a cell, or between cells, by means of some agent such as a transporter or pore.
Identifier: GO:0010765
Parent terms: is a regulation of sodium ion transport; is a positive regulation of monoatomic ion transport
Regulates: positively regulates sodium ion transport
Child terms with annotated genes: positive regulation of sodium ion transmembrane transport (10)
Aspect: biological process
Evidence codes: IEA electronic annotation

Genes annotated directly: involved in, IEA (7):
- AHCYL1 (adenosylhomocysteinase like 1)
- GPD1L (glycerol-3-phosphate dehydrogenase 1 like)
- SCN5A (sodium voltage-gated channel alpha subunit 5)
- WNK3 (WNK lysine deficient protein kinase 3)
- SCN2B (sodium voltage-gated channel beta subunit 2)
- SCN4B (sodium voltage-gated channel beta subunit 4)
- SCN3B (sodium voltage-gated channel beta subunit 3)

Further genes annotated to more specific terms (10):
FXYD5, ATP1B3, FXYD1, ATP1B2, FXYD6, FXYD7, ATP1B1, A0A5F7ZEM1, FXYD3, FXYD4
